DOORS syndrome
Xenopus laevis, Alliance of Genome Resources disease annotations

A syndrome characterized by sensorineural deafness, onychodystrophy, osteodystrophy, seizures, and intellectual disability that has material basis in homozygous or compound heterozygous mutation in the TBC1D24 gene on chromosome 16p13.3.

Identifier: DOID:0111627
Synonyms: autosomal recessive deafness-onychodystrophy syndrome; brachydactyly due to absence of distal phalanges; deafness, onychodystrophy, osteodystrophy, and mental retardation syndrome; deafness, onychodystrophy, osteodystrophy, impaired intellectual development, and seizures syndrome; deafness-onychodystrophy-osteodystrophy-intellectual disability-seizures syndrome; deafness-onychodystrophy-osteodystrophy-intellectual disability syndrome
Parent terms: is a autosomal recessive disease; is a sensorineural hearing loss; is a intellectual disability; is a syndrome; is a Malformed Nails; is a Congenital Hand Deformities; is a Craniofacial Abnormalities
Evidence codes: IEA electronic annotation

Associated genes (3):
- tbc1d24.2.L (TBC1 domain family, member 24, gene 2 L homeolog): implicated via orthology, IEA based on TBC1D24 (Hsa)
- tbc1d24.2.S (TBC1 domain family, member 24, gene 2 S homeolog): implicated via orthology, IEA based on TBC1D24 (Hsa)
- tbc1d24.L (TBC1 domain family member 24 L homeolog): implicated via orthology, IEA based on TBC1D24 (Hsa)
